# Tead1 (TEA domain family member 1) (part 1 of 3)

Organism: Mus musculus
Source: TFLink, small- and large-scale evidence

Targets (8412):
1500011B03Rik, 1600014C23Rik, 1700001O22Rik, 1700020L13Rik, 1700056E22Rik, 1700064H15Rik, 1700109H08Rik, 1810010H24Rik, 1810024B03Rik, 2010109A12Rik, 2200002D01Rik, 2210016L21Rik, 2310057M21Rik, 2310061I04Rik, 2410002F23Rik, 3110001I22Rik, 3110070M22Rik, 3300002I08Rik, 3425401B19Rik, 4833439L19Rik, 4930408O17Rik, 4930444P10Rik, 4930503L19Rik, 4930507D05Rik, 4930519G04Rik,
4930519P11Rik, 4930558K02Rik, 4933406P04Rik, 4933408J17Rik, 4933415A04Rik, 4933424G06Rik, 4933428G20Rik, 4933430I17Rik, 5730522E02Rik, 6430548M08Rik, 6430550D23Rik, 6820408C15Rik, 9430015G10Rik, 9530068E07Rik, A530084C06Rik, A630001G21Rik, A730049H05Rik, A730061H03Rik, A730071L15Rik, A830005F24Rik, A830031A19Rik, A930002H24Rik, A930004D18Rik, AA986860, Aaas,
Aagab, Aak1, Aamdc, Aamp, Aars1, Aarsd1, Aatf, Aatk, Abat, Abca1, Abca17, Abca2, Abca3, Abca4, Abca5, Abca7, Abca8a, Abcb1b, Abcb4, Abcb6, Abcb7, Abcb8, Abcb9, Abcc1, Abcc10,
Abcc4, Abcd3, Abcd4, Abcf1, Abcf2, Abcf3, Abcg4, Abhd10, Abhd11, Abhd12, Abhd13, Abhd16a, Abhd17a, Abhd17b, Abhd18, Abhd2, Abhd4, Abhd5, Abhd6, Abhd8, Abi1, Abi2, Abi3, Abl1, Abl2,
Ablim1, Ablim2, Abr, Abracl, Abtb1, Acaa2, Acaca, Acacb, Acad10, Acad11, Acad12, Acad8, Acad9, Acadm, Acads, Acap3, Acbd3, Acbd4, Acbd5, Acbd7, Accs, Acer2, Ache, Acin1, Ackr4,
Acly, Acot1, Acot12, Acot2, Acot4, Acot8, Acox1, Acox2, Acox3, Acp1, Acp2, Acp7, Acsbg1, Acsf2, Acsf3, Acsl1, Acsl3, Acsl4, Acsl6, Acss2, Acta1, Acta2, Actb, Actg1, Actl6b,
Actn1, Actn3, Actn4, Actr1a, Actr1b, Actr2, Actr3, Actr6, Acvr1, Acvr1b, Acvr1c, Acvr2a, Acvrl1, Acyp1, Adad1, Adam11, Adam12, Adam17, Adam19, Adam22, Adam23, Adam33, Adamts14, Adamts19, Adamts20,
Adamts8, Adamtsl4, Adamtsl5, Adap1, Adar, Adarb1, Adck1, Adck2, Adcy10, Adcy3, Adcy6, Adcy7, Adcy9, Add1, Add3, Adgrb1, Adgre4, Adgre5, Adgrf1, Adgrg1, Adgrg2, Adgrg6, Adgrl1, Adh5, Adh7,
Adi1, Adipor1, Adipor2, Adk, Adnp, Adnp2, Ado, Adora1, Adora2b, Adprs, Adra1b, Adrb2, Adtrp, Aebp1, Aebp2, Aen, Afap1l1, Afap1l2, Afdn, Aff1, Afg3l1, Afmid, Aftph, Agap1, Agap3,
Agbl1, Agbl2, Agbl3, Agfg1, Agfg2, Agk, Agl, Ago1, Ago2, Ago3, Agpat2, Agpat3, Agps, Agrn, Agrp, Agtpbp1, Agtrap, Ahctf1, Ahcyl1, Ahcyl2, Ahdc1, Ahi1, Ahsa1, Ahsa2, AI987944,
Aif1, Aif1l, Aig1, Aim2, Aimp2, Aip, Aire, Ajuba, Ak1, Ak3, Ak4, Ak6, Ak8, Ak9, Akain1, Akap1, Akap10, Akap13, Akap5, Akap7, Akap9, Akip1, Akirin1, Akirin2, Akna,
Aknad1, Akr1a1, Akr1b1, Akr1c18, Akr1e1, Akt1, Akt1s1, Akt2, Akt3, Alad, Alas1, Alcam, Aldh18a1, Aldh1a2, Aldh1a7, Aldh1l1, Aldh3a1, Aldh3a2, Aldh3b1, Aldh6a1, Aldh7a1, Aldh9a1, Aldoa, Aldoc, Alg1,
Alg11, Alg13, Alg14, Alg3, Alg6, Alg8, Alg9, Alk, Alkal2, Alkbh1, Alkbh3, Alkbh4, Alkbh5, Alkbh6, Alkbh8, Aloxe3, Als2, Als2cl, Alyref, Alyref2, Ambra1, Amd1, Amdhd2, Amer1, Amer3,
Amfr, Amhr2, Amigo1, Amigo2, Amigo3, Ammecr1l, Amot, Amotl2, Ampd2, Ampd3, Amz2, Anapc11, Anapc13, Anapc15, Anapc5, Ang, Angel1, Angel2, Angpt1, Angptl2, Angptl4, Ank2, Ank3, Ankfy1, Ankhd1,
Ankib1, Ankle1, Ankle2, Ankmy1, Ankra2, Ankrd1, Ankrd10, Ankrd12, Ankrd13a, Ankrd13c, Ankrd13d, Ankrd16, Ankrd17, Ankrd2, Ankrd22, Ankrd23, Ankrd24, Ankrd27, Ankrd28, Ankrd29, Ankrd35, Ankrd37, Ankrd40, Ankrd44, Ankrd52,
Ankrd54, Ankrd63, Ankrd9, Anks1, Anks3, Ankzf1, Ano1, Ano10, Ano4, Ano6, Anp32a, Antkmt, Antxr2, Anxa1, Anxa2, Anxa5, Anxa6, Anxa8, Aox1, Ap1ar, Ap1m1, Ap1s2, Ap2a1, Ap2a2, Ap2s1,
Ap3b1, Ap3d1, Ap3m1, Ap3s1, Ap4b1, Ap4e1, Ap4m1, Ap5b1, Ap5m1, Ap5s1, Ap5z1, Apaf1, Apba1, Apbb1, Apbb2, Apbb3, Apc, Apcdd1, Apeh, Apex2, Aph1a, Aph1b, Aph1c, Aplf, Aplp2,
Apmap, Apobec1, Apobec3, Apobr, Apod, Apoe, Apol6, Apol8, Apold1, Apon, Apool, Appbp2, Appl1, Appl2, Aptx, Aqp5, Araf, Arap1, Arap2, Arb2a, Arc, Areg, Arf1, Arf2, Arf3,
Arf4, Arf5, Arf6, Arfgap1, Arfgap2, Arfgap3, Arfgef1, Arfip1, Arg2, Arglu1, Arhgap1, Arhgap10, Arhgap11a, Arhgap12, Arhgap18, Arhgap19, Arhgap20, Arhgap22, Arhgap23, Arhgap24, Arhgap26, Arhgap29, Arhgap30, Arhgap32, Arhgap35,
Arhgap40, Arhgap42, Arhgap44, Arhgdia, Arhgdib, Arhgdig, Arhgef1, Arhgef10, Arhgef10l, Arhgef16, Arhgef17, Arhgef19, Arhgef2, Arhgef26, Arhgef37, Arhgef39, Arhgef4, Arhgef40, Arhgef7, Arhgef9, Arid1a, Arid2, Arid3a, Arid3b, Arid4a,
Arid4b, Arid5a, Arid5b, Arih1, Ark2c, Ark2n, Arl1, Arl15, Arl2bp, Arl3, Arl4a, Arl4c, Arl5a, Arl5b, Arl5c, Arl6ip1, Arl6ip5, Arl6ip6, Arl8a, Armc10, Armc5, Armc6, Armc7, Armc8, Armcx1,
Armcx5, Armh1, Arnt, Arpc2, Arpc4, Arpc5, Arpc5l, Arpin, Arpp19, Arpp21, Arrb1, Arrb2, Arrdc1, Arrdc3, Arsa, Arsb, Arsg, Arsi, Arsk, Art3, Artn, Arv1, Arvcf, Asah1, Asap1,
Asap2, Asb1, Asb12, Asb13, Asb15, Asb2, Asb6, Ascc2, Ascl4, Asf1b, Ash1l, Asic1, Asnsd1, Asph, Aspm, Aspscr1, Ass1, Astl, Asxl1, Asxl2, Asxl3, Atad1, Atad2, Atad2b, Atat1,
Atf1, Atf3, Atf5, Atf6, Atf6b, Atf7, Atf7ip, Atg10, Atg12, Atg13, Atg14, Atg16l1, Atg2a, Atg2b, Atg3, Atg4b, Atg4d, Atg9a, Atg9b, Atic, Atl1, Atl2, Atl3, Atm, Atn1,
Atosa, Atosb, Atox1, Atp10a, Atp10b, Atp10d, Atp11a, Atp13a1, Atp13a2, Atp13a4, Atp1a1, Atp1a2, Atp1b1, Atp1b3, Atp2a2, Atp2a3, Atp2b4, Atp2c1, Atp2c2, Atp5f1b, Atp5f1c, Atp5f1d, Atp5f1e, Atp5mc1, Atp5mc2,
Atp5mc3, Atp5mg, Atp5mj, Atp5mk, Atp5pb, Atp5pd, Atp5po, Atp6v0a1, Atp6v0a2, Atp6v0c, Atp6v0d1, Atp6v0e, Atp6v1a, Atp6v1b1, Atp6v1b2, Atp6v1c1, Atp6v1d, Atp6v1f, Atp6v1g2, Atp7a, Atp7b, Atp8a1, Atp8b1, Atp8b2, Atp9a,
Atp9b, Atpaf1, Atpaf2, Atpsckmt, Atr, Atraid, Atrn, Atrnl1, Atxn1, Atxn2, Atxn3, Atxn7l1, Atxn7l2, Atxn7l3, Atxn7l3b, AU040320, AU041133, Aup1, Aurkaip1, Auts2, Aven, Avpi1, AW146154, AW554918, Axdnd1,
Axin2, Azi2, Azin1, B230217C12Rik, B2m, B3galnt1, B3galnt2, B3galt1, B3galt4, B3gat2, B3glct, B3gnt2, B3gnt5, B3gnt7, B430203G13Rik, B4galnt1, B4galt1, B4galt2, B4galt4, B4galt5, B4gat1, B930094E09Rik, B9d2, Baalc, Baat,
Babam1, Babam2, Bacc1, Bach1, Bach2, Bad, Bag1, Bag2, Bag5, Bag6, Bahcc1, Baiap2, Baiap2l1, Baiap2l2, Baiap3, Bambi, Banf1, Banp, Bap1, Barhl1, Barhl2, Barx2, Batf, Batf2, Baz1a,
Baz1b, Baz2b, Bbip1, Bbs5, Bbs7, Bbs9, Bbx, BC024139, BC024978, BC025920, BC029722, BC034090, BC035044, BC049762, Bcam, Bcan, Bcap29, Bcar1, Bcar3, Bcas1, Bcas2, Bcas3, Bcat1, Bccip, Bckdha,
Bckdhb, Bckdk, Bcl10, Bcl2, Bcl2l1, Bcl2l11, Bcl2l12, Bcl3, Bcl6, Bcl7a, Bcl7b, Bcl7c, Bcl9, Bcl9l, Bclaf1, Bclaf3, Bcor, Bcorl1, Bcr, Bcs1l, Bdnf, Bdp1, Becn1, Bend5, Bend6,
Best1, Bet1, Bfar, Bfsp2, Bhlhe40, Bhlhe41, Bicc1, Bicd2, Bicdl1, Bicdl2, Bicral, Bid, Bik, Birc2, Birc5, Birc6, Bivm, Blcap, Blmh, Bloc1s3, Bloc1s6, Bltp3a, Blvra, Blvrb, Blzf1,
Bmal1, Bmal2, Bmf, Bmi1, Bmp2k, Bmp8a, Bmpr1b, Bms1, Bnc2, Bnip1, Bnip3l, Bod1, Bod1l, Bok, Bola1, Bola2, Bola3, Bora, Borcs5, Borcs6, Bphl, Bpifb4, Bpifb5, Bptf, Brap,
Brat1, Brca1, Brca2, Brd1, Brd10, Brd2, Brd4, Brd7, Brf1, Bri3bp, Brk1, Brms1, Brms1l, Brox, Brpf1, Brpf3, Brsk1, Brwd3, Bscl2, Bsdc1, Bsg, Bsnd, Bspry, Bst1, Bst2,
Btaf1, Btbd1, Btbd18, Btbd19, Btbd3, Btbd6, Btbd7, Btbd8, Btbd9, Btf3, Btf3l4, Btg2, Btg3, Btla, Btn1a1, Btn2a2, Btrc, Bub1b, Bud13, Bud23, Bud31, Bysl, Bzw1, C130032M10Rik, C1d,
C1galt1, C1qbp, C1ql4, C1qtnf1, C1qtnf3, C1qtnf4, C1qtnf5, C1ra, C1rb, C1rl, C2, C2cd2, C2cd2l, C2cd3, C2cd4c, C2cd5, Ca10, Ca11, Ca14, Ca2, Ca7, Cab39, Cabin1, Cables2, Cabp1,
Cabyr, Cacna1a, Cacna1b, Cacna1c, Cacna1e, Cacna1g, Cacna1i, Cacna1s, Cacna2d1, Cacna2d2, Cacna2d3, Cacna2d4, Cacnb1, Cacnb2, Cacnb3, Cacnb4, Cacng7, Cactin, Cacul1, Cacybp, Cad, Cage1, Calb1, Calcoco1, Cald1,
Calhm5, Calhm6, Calm1, Calm2, Calm3, Calml4, Caln1, Calr, Calr3, Camk1d, Camk1g, Camk2d, Camkk2, Camkmt, Camkv, Caml, Camsap2, Cand1, Cant1, Canx, Cap1, Capn10, Capn2, Capn5, Capns1,
Caprin1, Caprin2, Capza2, Capzb, Card10, Carf, Carhsp1, Carm1, Carmil1, Carnmt1, Cars1, Cartpt, Casc3, Casd1, Cask, Caskin2, Casq1, Casq2, Castor2, Casz1, Catip, Catsper2, Cav1, Cav2, Cav3,
Cavin1, Cavin3, Cbarp, Cbfa2t2, Cbl, Cblc, Cbll1, Cbln1, Cbln2, Cbr2, Cbr3, Cbr4, Cbs, Cbx2, Cbx6, Cbx8, Cby1, Cc2d1b, Ccar1, Ccdc102a, Ccdc107, Ccdc116, Ccdc117, Ccdc12, Ccdc120,
Ccdc122, Ccdc124, Ccdc126, Ccdc127, Ccdc13, Ccdc134, Ccdc137, Ccdc141, Ccdc146, Ccdc15, Ccdc150, Ccdc157, Ccdc158, Ccdc162, Ccdc163, Ccdc17, Ccdc170, Ccdc171, Ccdc174, Ccdc18, Ccdc181, Ccdc191, Ccdc28b, Ccdc3, Ccdc30,
Ccdc34, Ccdc40, Ccdc43, Ccdc47, Ccdc57, Ccdc59, Ccdc6, Ccdc62, Ccdc63, Ccdc69, Ccdc71, Ccdc74a, Ccdc80, Ccdc85b, Ccdc86, Ccdc87, Ccdc88a, Ccdc88c, Ccdc9, Ccdc92, Ccdc93, Ccdc9b, Cchcr1, Ccl12, Ccl2,
Ccl20, Ccl24, Ccl25, Ccl27a, Ccl3, Ccl6, Ccl9, Ccm2, Ccn1, Ccn2, Ccna2, Ccnb1, Ccnb2, Ccnc, Ccnd1, Ccnd2, Ccnd3, Ccne1, Ccne2, Ccng2, Ccnh, Ccni, Ccnj, Ccnk, Ccnl1,
Ccnl2, Ccnq, Ccnt1, Ccnyl1, Ccp110, Ccpg1, Ccr5, Ccr7, Ccrl2, Ccsap, Ccser2, Cct3, Cct5, Cct7, Cct8, Ccz1, Cd151, Cd160, Cd164, Cd180, Cd22, Cd248, Cd24a, Cd27, Cd274,
Cd276, Cd2ap, Cd2bp2, Cd36, Cd37, Cd40, Cd46, Cd47, Cd52, Cd55, Cd59b, Cd6, Cd68, Cd74, Cd79a, Cd79b, Cd81, Cd82, Cd83, Cd84, Cd9, Cd93, Cd99l2, Cdadc1, Cdan1,
Cdc123, Cdc14a, Cdc16, Cdc20, Cdc20b, Cdc23, Cdc25a, Cdc25b, Cdc25c, Cdc34, Cdc40, Cdc42, Cdc42bpa, Cdc42bpg, Cdc42ep1, Cdc42ep2, Cdc42ep3, Cdc42ep4, Cdc42ep5, Cdc42se1, Cdc42se2, Cdc45, Cdc5l, Cdc7, Cdc73,
Cdca2, Cdca3, Cdca7, Cdca7l, Cdcp1, Cdh1, Cdh11, Cdh13, Cdh2, Cdh24, Cdhr1, Cdin1, Cdip1, Cdipt, Cdiptos, Cdk1, Cdk10, Cdk11b, Cdk12, Cdk13, Cdk15, Cdk16, Cdk17, Cdk19, Cdk2,
Cdk20, Cdk2ap1, Cdk2ap2, Cdk4, Cdk5, Cdk5r1, Cdk5rap2, Cdk6, Cdk7, Cdk8, Cdk9, Cdkal1, Cdkl1, Cdkl3, Cdkl4, Cdkn1a, Cdkn1b, Cdkn2aip, Cdkn2c, Cdkn2d, Cdnf, Cdon, Cdpf1, Cdr2, Cdr2l,
Cds1, Cds2, Cdt1, Cdv3, Cdyl, Cdyl2, Ceacam10, Cebpz, Cebpzos, Cecr2, Celf1, Celf2, Celf4, Celsr1, Celsr2, Cemip, Cenatac, Cenpa, Cenpb, Cenpe, Cenpk, Cenpl, Cenpo, Cenpp, Cenpq,
Cenpt, Cenpu, Cenpv, Cenpx, Cep104, Cep112, Cep126, Cep128, Cep131, Cep170, Cep170b, Cep19, Cep192, Cep250, Cep290, Cep295, Cep350, Cep41, Cep44, Cep55, Cep57, Cep57l1, Cep63, Cep68, Cep70,
Cep83, Cep85, Cep89, Cep95, Cercam, Cerkl, Cers1, Cers2, Cers3, Cers5, Cert1, Ces1e, Ces2e, Ces2g, Cetn3, Cetn4, Cfap100, Cfap119, Cfap184, Cfap20, Cfap210, Cfap298, Cfap44, Cfap45, Cfap46,
Cfap52, Cfap54, Cfap57, Cfap61, Cfap70, Cfap77, Cfap97, Cfap97d1, Cfb, Cfdp1, Cfi, Cfl2, Cflar, Cfp, Cgn, Cgref1, Cgrrf1, Chac1, Chac2, Chaf1a, Chaf1b, Champ1, Chchd1, Chchd2l2, Chchd4,
Chchd6, Chchd7, Chd1, Chd1l, Chd2, Chd3, Chd6, Chd7, Chd8, Chd9, Chek1, Chic2, Chid1, Chl1, Chmp1a, Chmp2a, Chmp4b, Chmp6, Chmp7, Chn1, Chn2, Chordc1, Chp1, Chpf, Chpf2,
Chrm3, Chrna4, Chrnb1, Chst10, Chst11, Chst14, Chst15, Chst2, Chst3, Chst8, Chsy1, Chsy3, Chtf18, Chtf8, Chtop, Ciao1, Ciao2a, Ciao2b, Ciao3, Ciapin1, Ciart, Cib1, Cib4, Cic, Cideb,
Ciita, Cimip2a, Cinp, Cip2a, Cipc, Cirbp, Cirsr, Cisd3, Cish, Cit, Cited1, Cited2, Ckap2l, Ckap4, Ckap5, Ckb, Cklf, Cks1b, Cks2, Clasp1, Clasrp, Clba1, Clcc1, Clcf1, Clcn3,
Clcn4, Clcn6, Clcn7, Cldn10, Cldn12, Cldn4, Cldnd1, Clec12a, Clec16a, Clec18a, Clec2d, Clec4a1, Clic5, Clint1, Clip1, Clip4, Clk2, Cln3, Cln5, Cln8, Clns1a, Clock, Clp1, Clpb, Clptm1,
Clptm1l, Clpx, Clrn1, Clstn2, Clta, Cltb, Cltc, Clu, Cluh, Cmbl, Cmc1, Cmip, Cmpk2, Cmtm6, Cmtm7, Cmtr1, Cmtr2, Cnbd2, Cnbp, Cnep1r1, Cnih2, Cnih3, Cnih4, Cnksr1, Cnn2,
Cnn3, Cnnm1, Cnnm2, Cnnm3, Cnnm4, Cnot1, Cnot10, Cnot11, Cnot12, Cnot2, Cnot4, Cnot6, Cnot6l, Cnp, Cnr2, Cnst, Cntd1, Cntn2, Cntnap1, Cntnap4, Cntnap5b, Cntrl, Cntrob, Coa3, Coa5,
Coa6, Coa7, Coa8, Coasy, Cobll1, Cog1, Cog3, Cog5, Cog8, Coil, Col12a1, Col13a1, Col15a1, Col16a1, Col18a1, Col1a1, Col1a2, Col23a1, Col25a1, Col4a5, Col5a1, Col5a2, Col6a2, Col6a4, Col9a3,
Colec12, Colgalt1, Commd1, Commd1b, Commd3, Commd5, Commd8, Commd9, Comt, Comtd1, Cop1, Cope, Copg2, Cops4, Cops6, Cops7a, Cops7b, Cops8, Copz1, Copz2, Coq10b, Coq2, Coq3, Coq4, Coq5,
Coq8a, Coq8b, Coro1c, Coro6, Coro7, Cotl1, Cox11, Cox14, Cox15, Cox19, Cox20, Cox5a, Cox6b1, Cox6b2, Cox7c, Coxfa4, Cp, Cpa4, Cpa6, Cpap, Cpd, Cpeb1, Cpeb2, Cpeb3, Cped1,
Cplane1, Cplane2, Cplx1, Cplx3, Cpm, Cpne1, Cpne3, Cpne7, Cpsf1, Cpsf3, Cpsf4, Cpsf6, Cpsf7, Cpt1a, Cptp, Cr1l, Cr2, Cracd, Cracr2b, Crat, Crbn, Creb3, Creb3l2, Creb3l3, Creb5,
Crebl2, Crebrf, Crebzf, Creld1, Crem, Crhr1, Crhr2, Crim1, Crip2, Crisp1, Crisp3, Crkl, Crlf3, Crls1, Crmp1, Crnkl1, Crocc, Crot, Crtap, Crtc1, Crtc2, Cry1, Crybg1, Crybg2, Crygn,
Cryl1, Crym, Cryz, Cryzl1, Csde1, Cse1l, Csgalnact2, Csk, Csnk1d, Csnk1g1, Csnk1g2, Csnk2a1, Csnk2a2, Csnk2b, Cspg4b, Cspg5, Cspp1, Csrnp1, Csrp1, Csrp2, Cstad, Cstdc2, Cstf2, Cstf2t, Cstf3,
Ctbp1, Ctbs, Ctc1, Ctcf, Ctdnep1, Ctdp1, Ctdsp1, Ctdsp2, Ctdspl2, Ctf1, Ctif, Ctla2b, Ctnna1, Ctnna2, Ctnna3, Ctnnal1, Ctnnb1, Ctnnbip1, Ctnnbl1, Ctnnd1, Ctnnd2, Ctns, Ctps1, Ctsb, Ctsc,
Ctse, Ctsl, Ctss, Ctsz, Cttn, Cttnbp2, Cttnbp2nl, Ctu1, Ctu2, Cuedc1, Cul2, Cul3, Cul4a, Cuta, Cutc, Cux1, Cux2, Cwc15, Cwc22, Cwf19l1, Cwh43, Cx3cl1, Cxcl1, Cxcl10, Cxcl16,
Cxxc1, Cxxc4, Cxxc5, Cyb561, Cyb561a3, Cyb561d1, Cyb561d2, Cyb5a, Cyb5b, Cyb5d1, Cyb5r1, Cyb5r3, Cyb5rl, Cybc1, Cyfip1, Cyhr1, Cyld, Cyp20a1, Cyp21a1, Cyp2d22, Cyp2j9, Cyp2r1, Cyp2u1, Cyp39a1, Cyp3a57,
Cyp46a1, Cyp4b1, Cyp51, Cyren, Cyrib, Cys1, Cystm1, Cyth1, Cyth2, Cyth3, Cyth4, Cytip, Czib, D16Ertd472e, D17H6S53E, D2hgdh, D3Ertd751e, D430041D05Rik, D8Ertd738e, D930048N14Rik, Dab1, Dab2, Dab2ip, Dact1, Dact3,
Dad1, Daglb, Dalrd3, Dap3, Dapk2, Dapk3, Dapl1, Dapp1, Dars1, Dars2, Dazap1, Dbf4, Dbi, Dbil5, Dbn1, Dbndd2, Dbnl, Dbp, Dbt, Dcaf1, Dcaf11, Dcaf12, Dcaf15, Dcaf4, Dcaf5,
Dcaf6, Dcaf7, Dcaf8, Dcbld1, Dcdc2a, Dchs2, Dclk1, Dclk2, Dclre1a, Dclre1b, Dclre1c, Dcp1b, Dcph1, Dcps, Dcst1, Dctn1, Dctn3, Dctn4, Dctn6, Dctpp1, Dcun1d1, Dcun1d3, Dcun1d4, Dcun1d5, Dda1,
Ddah2, Ddb1, Ddb2, Ddc, Ddhd1, Ddhd2, Ddit4, Ddr1, Ddr2, Ddt, Ddx10, Ddx17, Ddx18, Ddx19a, Ddx23, Ddx24, Ddx25, Ddx27, Ddx31, Ddx39a, Ddx39b, Ddx3x, Ddx4, Ddx41, Ddx42,
Ddx47, Ddx49, Ddx50, Ddx51, Ddx52, Ddx54, Ddx56, Ddx59, Ddx60, Deaf1, Decr2, Def6, Def8, Defb14, Defb30, Degs1, Dennd1a, Dennd1b, Dennd2a, Dennd2b, Dennd2c, Dennd3, Dennd4a, Dennd4b, Dennd4c,
Dennd5a, Dennd5b, Dennd6b, Denr, Depdc1b, Depdc5, Depp1, Deptor, Derl1, Derpc, Des, Desi1, Desi2, Det1, Deup1, Dexi, Dffa, Dffb, Dgat2, Dgcr2, Dgcr6, Dgcr8, Dgka, Dgkd, Dgki,
Dgkz, Dguok, Dhcr7, Dhfr, Dhodh, Dhrs11, Dhrs13, Dhrs7, Dhrs7b, Dhtkd1, Dhx15, Dhx16, Dhx30, Dhx32, Dhx33, Dhx34, Dhx35, Dhx36, Dhx38, Dhx40, Dhx57, Diablo, Diaph2, Diaph3, Dicer1,
Dido1, Dimt1, Dio2, Dip2a, Dipk1a, Dipk1b, Dipk2a, Dis3, Dis3l, Dis3l2, Disp1, Disp2, Dixdc1, Dkc1, Dlc1, Dlec1, Dlg1, Dlg3, Dlgap4, Dlgap5, Dlk1, Dlk2, Dll1, Dlst, Dlx2,
Dlx4, Dlx6, Dmac2, Dmap1, Dmbx1, Dmkn, Dmp1, Dmpk, Dmtf1, Dmwd, Dmxl1, Dmxl2, Dna2, Dnaaf1, Dnaaf10, Dnaaf5, Dnah1, Dnah6, Dnai1, Dnai2, Dnai3, Dnai4, Dnai7, Dnaja1, Dnaja2,
Dnaja3, Dnajb12, Dnajb13, Dnajb2, Dnajb4, Dnajb5, Dnajb6, Dnajb9, Dnajc1, Dnajc11, Dnajc12, Dnajc13, Dnajc14, Dnajc16, Dnajc17, Dnajc18, Dnajc19, Dnajc2, Dnajc21, Dnajc22, Dnajc24, Dnajc25, Dnajc27, Dnajc3, Dnajc30,
Dnajc4, Dnajc5, Dnajc6, Dnajc7, Dnajc9, Dnal1, Dnal4, Dnase1l1, Dnase1l2, Dnase1l3, Dnase2a, Dnlz, Dnm3, Dnmbp, Dnmt1, Dnmt3a, Dnmt3b, Dnmt3l, Dnph1, Dntt, Dnttip2, Dock1, Dock10, Dock4, Dock7,
Dock8, Dock9, Dohh, Dok1, Dok3, Dok4, Dolk, Donson, Dot1l, Dpcd, Dpf1, Dpf2, Dph1, Dph2, Dph3, Dph5, Dph6, Dpm1, Dpm2, Dpp10, Dpp8, Dpy30, Dpysl4, Dr1, Dram1,
Dram2, Drc10, Drc2, Drc3, Drg1, Drg2, Dsel, Dsg1a, Dsg3, Dsn1, Dsp, Dst, Dstyk, Dtl, Dtna, Dtnb, Dtnbp1, Dtwd1, Dtwd2, Dtx1, Dtymk, Duox2, Duoxa1, Dus2, Dusp10,
Dusp12, Dusp14, Dusp15, Dusp16, Dusp2, Dusp22, Dusp28, Dusp3, Dusp5, Dusp6, Dusp7, Dut, Dvl2, Dvl3, Dxo, Dym, Dync1h1, Dync1i2, Dync2h1, Dync2i1, Dync2li1, Dynll1, Dynll2, Dynlt2b, Dynlt4,
Dyrk1a, Dyrk1b, Dyrk2, Dyrk3, Dzip1l, Dzip3, E130114P18Rik, E2f2, E2f3, E2f6, E2f7, E4f1, Eaf1, Eaf2, Eapp, Ears2, Ebag9, Ebf1, Ebf3, Ebna1bp2, Ece1, Ece2, Ech1, Echdc1, Echdc2,
Echdc3, Eci2, Ecm2, Ecscr, Ecsit, Ect2, Edar, Edem2, Edem3, Edf1, Edn1, Edrf1, Eed, Eef1a1, Eef1akmt3, Eef1akmt4, Eef1b2, Eef1d, Eef1g, Eef2k, Eeig1, Eeig2, Eepd1, Efcab14, Efcab7,
Efemp1, Efhd2, Efna1, Efna2, Efna3, Efnb1, Efnb2, Efnb3, Efr3b, Eftud2, Egln1, Egln2, Egr1, Egr2, Egr4, Ehbp1, Ehbp1l1, Ehd1, Ehd3, Ehd4, Ehmt1, Ehmt2, Ei24, Eid1, Eid2,
Eif1, Eif1a, Eif1ad, Eif1b, Eif2a, Eif2b1, Eif2b4, Eif2b5, Eif2d, Eif2s1, Eif2s3x, Eif3b, Eif3c, Eif3d, Eif3f, Eif3j1, Eif4a1, Eif4a2, Eif4a3, Eif4e, Eif4e2, Eif4e3, Eif4ebp1, Eif4ebp2, Eif4g1,
Eif4g2, Eif4g3, Eif4h, Eif5, Eif5a, Eif5b, Elac1, Elapor1, Elapor2, Elavl1, Elavl2, Elavl4, Elf1, Elf3, Elk3, Elk4, Ell3, Elmo1, Elmo2, Elmod2, Elmod3, Eloa, Elob, Eloc, Elovl4,
Elovl5, Elovl7, Elp2, Elp3, Elp4, Elp5, Elp6, Emc1, Emc10, Emc2, Emc3, Emc4, Emc6, Eme1, Eme2, Emg1, Emid1, Emilin2, Eml6, Emp1, Emp2, Emx2, Enah, Endou, Endov,
Eng, Engase, Enkur, Eno1, Enoph1, Enox1, Enox2, Enpp3, Enthd1, Entpd3, Entpd7, Entr1, Entrep2, Eny2, Eogt, Ep300, Ep400, Epb41, Epb41l1, Epb41l2, Epb41l4b, Epb41l5, Epc1, Epc2, Epdr1,
Epg5, Epgn, Epha1, Epha2, Epha5, Ephb3, Ephb4, Ephx4, Epm2a, Epm2aip1, Epn1, Epn3, Epop, Eprs1, Eps15l1, Eps8, Eps8l1, Epsti1, Epyc, Eral1, Erap1, Erbb2, Erbb3, Erbb4, Erc2,
Ercc1, Ercc2, Ercc3, Ercc4, Ercc5, Ercc6l, Ercc6l2, Erfe, Erg, Erg28, Ergic1, Ergic2, Ergic3, Erh, Eri1, Erich1, Erich2, Erlin1, Erlin2, Erln, Ermap, Ermp1, Erp29, Esco2, Espl1,
Esr1, Esr2, Esrp2, Esrra, Esrrb, Esyt1, Esyt2, Etfa, Etfb, Etfbkmt, Etfdh, Etfrf1, Etl4, Ets1, Etv4, Etv6, Eva1a, Eva1b, Eva1c, Evc2, Evi5, Evi5l, Evl, Evpl, Ewsr1,
Exd1, Exd2, Exoc1, Exoc4, Exoc5, Exoc6b, Exoc7, Exoc8, Exog, Exosc10, Exosc2, Exosc3, Exosc5, Exosc7, Exosc9, Ext1, Extl1, Extl2, Extl3, Eya2, Eya4, Ezr, F11r, F2r, F2rl1,
F3, F8, F8a, Faap20, Faap24, Fabp3, Fabp5, Fads1, Faf1, Fahd1, Faim, Fam107b, Fam111a, Fam114a1, Fam117b, Fam124b, Fam131a, Fam131b, Fam133b, Fam13b, Fam151b, Fam162a, Fam163b, Fam168a, Fam168b,
Fam171a1, Fam171a2, Fam171b, Fam178b, Fam180a, Fam185a, Fam187b, Fam193a, Fam20b, Fam20c, Fam216a, Fam219a, Fam219b, Fam220a, Fam222a, Fam222b, Fam227a, Fam227b, Fam229b, Fam234b, Fam241b, Fam32a, Fam3a, Fam3b, Fam3c,
Fam43a, Fam50b, Fam53b, Fam76a, Fam78a, Fam78b, Fam8a1, Fam98a, Fam98b, Fancc, Fancd2, Fance, Fanci, Far1, Farp2, Fars2, Farsa, Farsb, Fas, Fasn, Fastk, Fastkd3, Fat1, Fau, Faxc,
Fbf1, Fblim1, Fbln5, Fbln7, Fbn1, Fbp2, Fbrsl1, Fbxl12, Fbxl13, Fbxl14, Fbxl15, Fbxl16, Fbxl17, Fbxl19, Fbxl20, Fbxl3, Fbxl7, Fbxo10, Fbxo16, Fbxo17, Fbxo2, Fbxo21, Fbxo3, Fbxo32, Fbxo33,
Fbxo36, Fbxo38, Fbxo39, Fbxo40, Fbxo42, Fbxo43, Fbxo44, Fbxo45, Fbxo46, Fbxo48, Fbxo5, Fbxo7, Fbxo8, Fbxw11, Fbxw2, Fbxw4, Fbxw7, Fbxw9, Fcf1, Fcgr1, Fcgrt, Fcho1, Fcho2, Fchsd1, Fchsd2,
Fcmr, Fcor, Fcsk, Fdps, Fdx2, Fdxacb1, Fdxr, Fem1a, Fem1b, Fermt2, Ferry3, Ffar2, Ffar4, Fgd2, Fgd3, Fgd4, Fgd6, Fgf17, Fgf2, Fgf20, Fgf22, Fgf8, Fgfr1, Fgfr1op2, Fgfr2,
Fgfr3, Fgfrl1, Fggy, Fh1, Fhdc1, Fhip1b, Fhip2a, Fhit, Fhl2, Fhl3, Fhod3, Fibcd1, Ficd, Fig4, Fign, Fignl1, Filip1l, Fimp1, Fis1, Fiz1, Fkbp10, Fkbp15, Fkbp1a, Fkbp2, Fkbp3,
Fkbp4, Fkbp5, Fkbp6, Fkbp8, Fkbp9, Fktn, Flacc1, Flcn, Flna, Flnc, Flot1, Flot2, Flrt1, Flrt2, Flt3, Flt3l, Flt4, Flvcr1, Flvcr2, Flywch1, Flywch2, Fmc1, Fmn1, Fmnl1, Fmnl3,
Fn1, Fn3k, Fn3krp, Fnbp1, Fnbp4, Fndc1, Fndc11, Fndc3b, Fndc7, Fnip2, Fnta, Fntb, Focad, Fos, Fosb, Fosl2, Foxa3, Foxc1, Foxd2, Foxj1, Foxj2, Foxj3, Foxk1, Foxk2, Foxm1,
Foxn2, Foxn3, Foxo1, Foxo3, Foxo6, Foxp1, Foxp4, Foxq1, Foxred1, Foxred2, Fpgs, Fras1, Frat1, Frat2, Frem2, Frg1, Frg2f1, Frmd4a, Frmd4b, Frmd5, Frmd8, Frrs1l, Frs2, Frs3, Fry,
Fscn1, Fscn2, Fst, Fstl1, Fstl3, Fth1, Ftl1, Fto, Ftsj1, Ftsj3, Fubp1, Fubp3, Fuca1, Fundc1, Fundc2, Fus, Fut10, Fut4, Fut8, Fuz, Fv1, Fxn, Fxr2, Fxyd3, Fxyd5,
Fyco1, Fyn, Fyttd1, Fzd2, Fzd3, Fzd4, Fzd5, Fzd7, Fzd9, Fzr1, G2e3, G6pc3, Gaa, Gab1, Gab3, Gabarap, Gabarapl1, Gabarapl2, Gabbr1, Gabpb1, Gabpb2, Gabra1, Gabra2, Gabra4, Gabrb1,
Gabrg3, Gabrq, Gad1, Gadd45a, Gadd45g, Gal3st1, Gale, Galk1, Galk2, Galns, Galnt1, Galnt10, Galnt11, Galnt13, Galnt15, Galnt18, Galnt2, Galnt4, Galnt6, Galntl5, Galp, Galt, Gamt, Gan, Ganc,
Gap43, Gapdh, Gapvd1, Gar1, Garem1, Garin5a, Garnl3, Gars1, Gas1, Gas2, Gas2l1, Gas2l3, Gas7, Gata2, Gata3, Gatad1, Gatad2a, Gatad2b, Gatc, Gatd1, Gatd3a, Gatm, Gba1, Gba2, Gbf1,
Gbp4, Gbp5, Gbp7, Gbp9, Gcc1, Gcc2, Gcdh, Gcfc2, Gcgr, Gch1, Gclm, Gcn1, Gcnt2, Gcsh, Gda, Gde1, Gdf1, Gdf5, Gdf7, Gdnf, Gdpd1, Gdpgp1, Gem, Gemin2, Gemin5,
Gemin6, Gemin7, Get1, Get4, Gfer, Gfm2, Gfod1, Gfpt1, Gfra2, Gga1, Gga2, Gga3, Ggct, Ggcx, Ggnbp1, Ggnbp2, Ggps1, Ggta1, Ghdc, Ghr, Gid4, Gid8, Gigyf2, Gimap1, Gimap9,
Ginm1, Gins3, Gipc1, Gipc2, Git1, Git2, Gja4, Gjb3, Gjb4, Gjb6, Gjc1, Gk, Gk5, Gkap1, Glb1, Glb1l, Glcci1, Glce, Gldn, Gle1, Glg1, Gli2, Gli3, Glipr1, Glipr2,
Glis1, Glis2, Glis3, Glmn, Glo1, Glod4, Glp1r, Glrx2, Gls, Glt28d2, Gltp, Glud1, Glul, Glycam1, Glyr1, Gm10160, Gm10277, Gm10306, Gm10392, Gm10447, Gm10549, Gm10643, Gm10644, Gm10699, Gm10840,
Gm10912, Gm10941, Gm10961, Gm11042, Gm11149, Gm11175, Gm12185, Gm13547, Gm14137, Gm16253, Gm17268, Gm17409, Gm19426, Gm20403, Gm20441, Gm20458, Gm20503, Gm20517, Gm20518, Gm20661, Gm20696, Gm20715, Gm21974, Gm21983, Gm21985,
Gm266, Gm26920, Gm26965, Gm27029, Gm28036, Gm28042, Gm28043, Gm28047, Gm28557, Gm29394, Gm29427, Gm29609, Gm3336, Gm3468, Gm3646, Gm37240, Gm37988, Gm42674, Gm42878, Gm42957, Gm43517, Gm43552, Gm43720, Gm43738, Gm4861
